platelet-type bleeding disorder 19
Caenorhabditis elegans, Alliance of Genome Resources disease annotations

A blood platelet disease characterized by autosomal recessive inheritance of epistaxis, spontaneous hematomas, severe thrombocytopenia, menorrhagia, ovarian cyst ruptures, and abnormal megakaryocytic clusters that has material basis in homozygous mutation in the PRKACG gene on chromosome 9q21.

Identifier: DOID:0111048
Synonyms: BDPLT19; severe autosomal recessive macrothrombocytopenia
Parent terms: is a autosomal recessive disease; is a blood platelet disease; is a Inherited Blood Coagulation Disease; is a Hemorrhage
Evidence codes: IEA electronic annotation

Associated genes (1):
- kin-1 (cAMP-dependent protein kinase catalytic subunit): implicated via orthology, IEA based on PRKACG (Hsa)
